Gene list: LINC02234
Species: Homo sapiens
Database: Enrichr library lncHUB lncRNA Co-Expression
Set type: genes whose expression correlates most with the named gene across public RNA-seq samples
Resource: https://amp.pharm.mssm.edu/lnchub/

Genes (100):
ADGRB3, AKAP6, APC2, ASTN1, ATCAY, ATP1B2, BAALC, BEND6, BMERB1, C2orf80, CDH10, CERS1, CLASP2, CLIP2, CNRIP1, CORO2B, CSPG5, DCLK2, DENND5A, DNAJC18, DNER, DPP6, FAM131B, FAM168A, FAM181B,
FAM219A, FEZ1, FOXG1, FYN, GDF1, GDI1, GJC3, GNG7, GPM6A, GRIA3, GRIK2, HEY1, JAM2, KCNIP1, KHDRBS3, KIAA0408, LHFPL3, LHFPL4, LRRC4C, LRRN3, LRRTM2, LRRTM3, LSAMP, MAP2, MTCL3,
NCAM1, NIM1K, NLGN3, NOVA1, NRCAM, OSBPL6, PCDHGA1, PCDHGA10, PCDHGA11, PCDHGA12, PCDHGA2, PCDHGA3, PCDHGA4, PCDHGA5, PCDHGA6, PCDHGA7, PCDHGA8, PCDHGA9, PCDHGB1, PCDHGB2, PCDHGB3, PCDHGB4, PCDHGB5, PCDHGB6, PCDHGB7,
PCDHGC3, PCDHGC4, PCDHGC5, POU3F2, PPP2R2B, PTPRZ1, QKI, RASSF2, RFTN2, RGMB, RND2, SEPTIN3, SEPTIN7, SLAIN1, SLC35F1, SLITRK2, SNTG1, SYT11, TRIM9, TSPAN7, TUBB2B, VXN, ZCCHC24, ZDHHC15, ZEB1
